arthrogryposis multiplex congenita-1
Homo sapiens, Rat Genome Database disease ontology annotations

An arthrogryposis multiplex congenita that has material basis in homozygous or compound heterozygous mutation in the LGI4 gene on chromosome 19q13.

Identifier: DOID:0080978
Synonyms: AMC1; AMCNMY; LGI4-RELATED CONDITION; neurogenic arthrogryposis multiplex congenita 1, with myelin defect; neurogenic arthrogryposis multiplex congenita, with myelin defect
Parent terms: is a arthrogryposis multiplex congenita
Evidence codes: IAGP association of genotype and phenotype

Genes annotated directly (1):
- LGI4 (leucine rich repeat LGI family member 4): IAGP from ClinVar; IAGP from OMIM; IAGP from ClinVar PMID:25741868; 1 more
